# Panic Attacks

Organism: Homo sapiens
Source: Harmonizome dataset DisGeNET Gene-Disease Associations
Set type: disease
Association: gene-disease associations curated from genetic association studies
Measurement: genetic association by data aggregation from genome-wide association and other genetic association studies

Genes (58):
- ACE (angiotensin I converting enzyme)
- ADORA2A (adenosine A2a receptor)
- ADRA2A (adrenoceptor alpha 2A)
- AGT (angiotensinogen)
- CCK (cholecystokinin)
- CCKBR (cholecystokinin B receptor)
- CIZ1 (CDKN1A interacting zinc finger protein 1)
- COMT (catechol-O-methyltransferase)
- CYP2D6 (cytochrome P450 family 2 subfamily D member 6 (gene/pseudogene))
- DBI (diazepam binding inhibitor, acyl-CoA binding protein)
- DLST (dihydrolipoamide S-succinyltransferase)
- DNAJC6 (DnaJ heat shock protein family (Hsp40) member C6)
- DRD2 (dopamine receptor D2)
- DST (dystonin)
- DUSP26 (dual specificity phosphatase 26)
- FH (fumarate hydratase)
- GLO1 (glyoxalase I)
- HCRTR1 (hypocretin receptor 1)
- HTR1A (5-hydroxytryptamine receptor 1A)
- HTRA2 (HtrA serine peptidase 2)
- IGFBP2 (insulin like growth factor binding protein 2)
- INS (insulin)
- KCTD17 (potassium channel tetramerization domain containing 17)
- KIF1B (kinesin family member 1B)
- KRT7 (keratin 7)
- LEP (leptin)
- LRRK2 (leucine rich repeat kinase 2)
- MAOA (monoamine oxidase A)
- MAX (MYC associated transcriptional regulator X)
- MDH2 (malate dehydrogenase 2)
- PARK7 (Parkinsonism associated deglycase)
- PINK1 (PTEN induced kinase 1)
- PODXL (podocalyxin like)
- PRKN (parkin RBR E3 ubiquitin protein ligase)
- PTK7 (protein tyrosine kinase 7 (inactive))
- RET (ret proto-oncogene)
- SCLY (selenocysteine lyase)
- SDHA (succinate dehydrogenase complex flavoprotein subunit A)
- SDHAF2 (succinate dehydrogenase complex assembly factor 2)
- SDHB (succinate dehydrogenase complex iron sulfur subunit B)
- SDHC (succinate dehydrogenase complex subunit C)
- SDHD (succinate dehydrogenase complex subunit D)
- SGCE (sarcoglycan epsilon)
- SLC25A11 (solute carrier family 25 member 11)
- SLC25A42 (solute carrier family 25 member 42)
- SLC6A1 (solute carrier family 6 member 1)
- SLC6A4 (solute carrier family 6 member 4)
- SNAP25 (synaptosome associated protein 25)
- SNCA (synuclein alpha)
- SPART (spartin)
- TAL1 (TAL bHLH transcription factor 1, erythroid differentiation factor)
- TMEM127 (transmembrane protein 127)
- TOR1A (torsin family 1 member A)
- TP53 (tumor protein p53)
- TPH2 (tryptophan hydroxylase 2)
- UCHL1 (ubiquitin C-terminal hydrolase L1)
- VHL (von Hippel-Lindau tumor suppressor)
- VPS13C (vacuolar protein sorting 13 homolog C)

Link: https://www.disgenet.org/browser/0/1/0/C0086769
